Organism: Homo sapiens
Source: Harmonizome dataset PFOCR Pathway Figure Associations 2024
Set type: pathway
Association: protein-pathway associations extracted from figures in published literature
Measurement: association by literature curation

Genes (7):
- FADD (Fas associated via death domain)
- RNASEL (ribonuclease L)
- TANK (TRAF family member associated NFKB activator)
- TBK1 (TANK binding kinase 1)
- TRAF2 (TNF receptor associated factor 2)
- TRAF3 (TNF receptor associated factor 3)
- TRAF6 (TNF receptor associated factor 6)

Set: PMC2724989__F1
Macrophage activation by endogenous danger signals (Pathway Figure Optical Character Recognition, )
Study: PMC2724989
Link: https://pfocr.wikipathways.org/figures/PMC2724989__F1.html
